Organism: Rattus norvegicus
Source: Rat Genome Database disease ontology annotations
Evidence codes: ISO sequence orthology; ISS sequence or structural similarity

Genes annotated directly (3):
- Mpz (myelin protein zero): ISO from ClinVar PMID:10071056
- Cntnap1 (contactin associated protein 1): ISO from ClinVar PMID:25741868
- Egr2 (early growth response 2): ISO from CTD; ISO from OMIM; ISO from ClinVar PMID:12736090; 1 more

Disease: congenital hypomyelinating neuropathy 1
A congenital hypomyelinating neuropathy that has material basis in homozygous or heterozygous mutation in the EGR2 gene on chromosome 10q21.
Identifier: DOID:0110195
Synonyms: Charcot-Marie-Tooth disease, demyelinating, type 4E; Charcot-Marie-Tooth disease type 4E; Charcot-Marie-Tooth Neuropathy, Type 4e; CHN1; CMT4E; Hypomyelination, severe congenital
Parent terms: is a Charcot-Marie-Tooth disease type 4; is a autosomal dominant disease; is a autosomal recessive disease; is a congenital hypomyelinating neuropathy
